Organism: Homo sapiens
Source: Harmonizome dataset COMPARTMENTS Text-mining Protein Localization Evidence Scores
Set type: cellular component
Association: protein-cellular component associations from automated text-mining of biomedical literature
Measurement: association by text-mining

Genes (9):
DICER1, PEPD, APPL1, PTER, PIWIL1, RNASEH2A, DDX19B, TERT, LDLR

Set: rna-directed rna polymerase complex
A protein complex that possesses RNA-directed RNA polymerase activity. (Gene Ontology, GO_0031379)
